UDP-D-xylose biosynthetic process
Macaca mulatta, Gene Ontology annotations

The chemical reactions and pathways resulting in the formation of UDP-D-xylose, uridinediphosphoxylose, a substance composed of xylose in glycosidic linkage with uridine diphosphate.

Identifier: GO:0033320
Synonyms: UDP-D-xylose anabolism; UDP-D-xylose biosynthesis; UDP-D-xylose formation; UDP-D-xylose synthesis
Parent terms: is a nucleotide-sugar biosynthetic process; is a UDP-D-xylose metabolic process
Aspect: biological process
Evidence codes: IBA biological aspect of ancestor; IEA electronic annotation

Genes annotated directly (1):
- UXS1 (UDP-glucuronate decarboxylase 1): involved in, IEA; IBA
